Organism: Mus musculus
Source: MSigDB 2026.2.Mm, GO cellular component

Members (8):
Abcb6, Atg16l1, Clec16a, Rnf167, Slc15a4, Sting1, Tasl, Tpcn2

Set: GOCC_ENDOLYSOSOME_MEMBRANE
endolysosome membrane
Exact source: GO:0036020
